microRNA set: GO0071773 cellular response to bmp stimulus
Species: Mus musculus
Database: miEAA, miRWalk GO mature

microRNAs (4):
mmu-miR-29a-3p, mmu-miR-181a-5p, mmu-miR-29b-3p, mmu-miR-124-3p
